Organism: Homo sapiens
Source: Enrichr library Rummagene transcription factors
Set type: gene sets mined from supplementary tables of open-access papers
Resource: https://rummagene.com/

Genes (1843):
AASDHPPT, ABCA3, ABCA7, ABCB1, ABCB9, ABCC1, ABHD5, ABHD8, ABLIM2, ABLIM3, ACACB, ACADM, ACBD5, ACER2, ACHE, ACOX2, ACSF2, ACSL5, ACSM3, ACTA2, ACYP2, ADAM23, ADAMTS12, ADAMTS15, ADAMTS17,
ADAMTS5, ADAMTS9, ADAT1, ADCK1, ADCY10, ADCY8, ADHFE1, ADM, ADPGK, AFAP1, AFAP1L2, AFF2, AGAP2, AGBL1, AGPS, AHCYL2, AHRR, AIDA, AK5, AKAP5, AKR1C1, AKR1C2, AKR1C3, AKR1C4, ALCAM,
ALDH1L2, ALDH7A1, ALKBH7, ALKBH8, ALOX5, ALOX5AP, ALOXE3, ALPG, ALPI, ALPP, ALS2CL, ALX4, AMZ2, ANGEL1, ANGEL2, ANGPTL2, ANK1, ANKFY1, ANKRD13A, ANKRD13B, ANKRD34A, ANKRD42, ANKRD46, ANKRD6, ANKRD9,
ANKUB1, ANO2, ANXA7, AOX1, AP1M2, APBA1, APLN, APOLD1, ARB2A, ARC, ARHGAP19, ARHGAP22, ARHGAP29, ARHGAP30, ARHGAP6, ARHGDIB, ARHGEF1, ARHGEF16, ARHGEF26, ARHGEF6, ARID3A, ARID5B, ARL14, ARL3, ARL4C,
ARL4D, ARMCX5, ARRDC2, ARRDC4, ASAP3, ASB8, ASF1B, ATE1, ATG10, ATG16L2, ATOH7, ATP10A, ATP6V1G2, ATP8B4, ATPSCKMT, ATRNL1, AVPI1, AXL, B3GALT5, B3GAT3, B4GALNT1, B4GALNT3, BAAT, BACH2, BAG1,
BARX2, BATF2, BBC3, BBS7, BCL10, BCL2L13, BCL7A, BCL7B, BDKRB2, BEST3, BEX1, BEX2, BFSP1, BHLHE41, BICC1, BICD2, BICDL1, BIK, BIRC3, BLCAP, BLK, BLM, BMF, BMP2, BMP7,
BNIP3L, BPNT1, BRIP1, BRME1, BSN, BTBD16, BTG2, BTG4, BUD13, C1QL4, C1QTNF2, C1QTNF3, C1R, C2CD2, C2CD2L, C2CD4C, C3, C7, CA1, CA10, CA2, CA3, CABP7, CACNA1G, CACNA1I,
CACNA2D1, CACNA2D4, CACNB4, CACNG7, CADM1, CALB1, CALHM5, CAMK1G, CAPN6, CARMIL3, CASP3, CASP6, CASZ1, CATSPERG, CAV2, CBLN2, CBS, CCDC148, CCDC60, CCDC85A, CCHCR1, CCIN, CCKAR, CCL2, CCL20,
CCL24, CCL4, CCL4L1, CCL4L2, CCNB3, CCND2, CCNE2, CCNJ, CCR1, CD200, CD34, CD44, CD47, CD55, CD96, CDC25C, CDC42, CDC50A, CDCA2, CDCA3, CDCA7, CDH10, CDH11, CDH12, CDH13,
CDH18, CDH6, CDH8, CDK18, CDK20, CDKN2A, CDKN2B, CEACAM1, CEACAM3, CEACAM4, CEACAM5, CEACAM6, CEACAM7, CELF3, CELF5, CELSR3, CENPE, CENPI, CENPL, CEP164, CEP170, CEP250, CEP57L1, CEP70, CERKL,
CES2, CFAP157, CFAP20DC, CFAP263, CFAP300, CFAP95, CFD, CFH, CFP, CHAF1B, CHD7, CHGB, CHI3L1, CHIC2, CHMP2B, CHMP4C, CHN1, CHRM4, CHRNA3, CHRNB2, CHST11, CHST3, CHST5, CHST6, CHURC1,
CIB2, CKMT1A, CKMT1B, CLBA1, CLCN5, CLCN6, CLCN7, CLDN1, CLDN5, CLGN, CLIC5, CLMP, CLOCK, CLSPN, CLTRN, CMBL, CMIP, CMKLR1, CMTM8, CNTLN, CNTN1, CNTN5, CNTNAP1, CNTNAP2, CNTNAP3,
CNTNAP3B, CNTNAP3C, COBL, COBLL1, COG6, COL12A1, COL13A1, COL14A1, COL17A1, COL27A1, COL2A1, COL9A2, COMMD10, COMMD2, COMMD8, COQ8A, CORO1A, CPA5, CPLANE2, CPLX2, CPNE7, CPNE8, CRABP2, CREB3L4, CREBL2,
CRIM1, CRISPLD1, CRYBA4, CRYBG2, CRYBG3, CSF1, CSGALNACT1, CSMD3, CSRNP3, CSRP2, CST7, CTDSPL, CTLA4, CTNND1, CTPS2, CWF19L2, CX3CL1, CXCL14, CXCR6, CXXC5, CYB5R2, CYB5R5, CYGB, CYP24A1, CYP39A1,
CYP4F11, CYP4F12, CYP4F2, CYP4F3, CYRIA, CYS1, D2HGDH, DACT1, DAGLB, DAPK2, DBH, DCAF17, DCBLD1, DCBLD2, DCLK1, DDA1, DDAH1, DDHD1, DDIT4, DENND11, DENND1A, DENND2B, DENND3, DENR, DEPTOR,
DGKA, DGKD, DHDH, DHRS3, DIO2, DIPK1A, DIRAS2, DISP1, DKK2, DLEU7, DLGAP1, DMBT1, DMRTA1, DNA2, DNAH5, DNAH7, DNAH9, DNAJB1, DNAJB9, DNAJC1, DNAJC3, DNM1, DNM3, DNMT3B, DOC2A,
DOCK4, DOCK9, DPF1, DPF3, DPP4, DPY19L2, DPY19L2P1, DPY19L2P2, DPY19L4, DPYD, DPYSL4, DPYSL5, DRAM1, DRD1, DRD2, DSC2, DTWD1, DTX1, DTX4, DUSP15, DUSP22, DUSP6, DYNLT4, DZIP1, E2F8,
EBF1, EBF3, EBI3, ECM2, EDA2R, EEA1, EEIG1, EFCAB11, EFEMP1, EFNA2, EFNA5, EFNB1, EFNB2, EFNB3, EFR3B, EGF, EGFR, EGR1, EGR2, EHD2, EHD3, EHF, EIF2S3, EIF2S3B, EIF5A2,
ELAPOR1, ELL, ELOVL5, ELOVL7, ELP1, EML2, EMP2, ENC1, ENG, ENPP1, ENPP5, EPHA10, EPHA2, EPHA3, EPHA4, EPHA5, EPHB1, EPHB2, EPHB3, EPHX1, ERBB3, ERC2, ERICH1, ERLIN2, ERN1,
ESCO2, ESF1, ESM1, ESRRG, ETFRF1, ETNK2, ETV1, EXO1, EYA1, F11R, F2RL2, F3, F5, FAAP24, FAF2, FAM110B, FAM117B, FAM120A, FAM131A, FAM131B, FAM131C, FAM167A, FAM168A, FAM171A2, FAM181B,
FAM78A, FAM78B, FANCC, FANCM, FAS, FBXL13, FBXL4, FBXW7, FCHO1, FCRLB, FDXACB1, FGD2, FGF14, FGF2, FGF9, FGFR2, FHIP1A, FIZ1, FKBP1B, FLG2, FLNC, FLRT3, FLT1, FLT4, FLYWCH2,
FMNL2, FNBP1L, FNDC4, FNDC5, FNIP2, FOLR1, FOSL2, FOXN3, FOXO1, FOXRED2, FOXS1, FREM2, FRMD4A, FRMPD1, FRMPD4, FRS2, FURIN, FUT9, FXYD6, FXYD6P3, FYCO1, FZD2, FZD9, GAA, GABRA1,
GABRA2, GABRA5, GABRG1, GABRP, GADD45A, GADD45B, GALNT1, GALNT5, GALNT6, GAS7, GASK1A, GCNT1, GDAP1, GDAP1L1, GDF11, GDF15, GEN1, GFER, GFPT1, GFPT2, GGH, GGT1, GGT2P, GGT3P, GGT7,
GGTLC1, GGTLC2, GGTLC3, GHR, GIGYF1, GINS1, GINS2, GIPC1, GJA5, GJB3, GJC1, GLCE, GLIPR1L1, GLIPR2, GLP2R, GLRB, GLS2, GLT8D2, GLUL, GMFG, GNAI3, GNB3, GNG11, GNG12, GNG2,
GNG7, GNPTAB, GNRHR, GOLGA7B, GOLT1A, GOPC, GPAM, GPM6B, GPR137B, GPR137C, GPR158, GPR162, GPR180, GPR45, GPR55, GPR65, GPRC5A, GPRIN3, GRAMD1C, GRAP2, GRHL1, GRHL3, GRID2, GRIN2B, GRIP2,
GRK4, GSC, GSTM4, GUCY1B1, GULP1, HADH, HAPLN1, HAPLN2, HAS2, HAUS1, HCN1, HDAC9, HEBP1, HEBP2, HECW1, HELLS, HEPH, HERC3, HEXD, HEXIM2, HHIP, HIP1, HJURP, HKDC1, HLA-DMB,
HLCS, HMGA2, HMGB3, HMGCS2, HMX2, HOXA13, HOXA3, HOXA4, HOXB13, HOXB3, HOXC11, HOXC13, HOXC6, HOXD9, HPCAL1, HPCAL4, HPS1, HRH1, HRNR, HS6ST2, HSD17B3, HSD17B4, HSDL1, HSH2D, HSPA1L,
HSPB2, HSPB3, HSPB8, HSPBAP1, HTATIP2, HTR2A, HYDIN, IBTK, ICMT, ICOSLG, IDH1, IER3, IER5L, IFI44L, IFIT2, IFIT3, IFT38, IFT54, IGBP1, IGBP1C, IGDCC4, IGFBP5, IGFL2, IGFL3, IGFL4,
IGSF10, IGSF3, IGSF9, IGSF9B, IKBKB, IL15, IL15RA, IL1B, IL1RAPL1, IL22RA1, IL24, IL2RG, IL31RA, IL4R, IL6ST, IMPA2, INAVA, INCENP, INF2, INHBA, INPP1, INPP5D, INPP5J, INSIG1, INSYN1,
INSYN2B, IQCH, IQCJ, IQGAP2, IQUB, IRS1, ISL2, ISLR, ISM2, ISOC1, ITGA1, ITGA11, ITGA4, ITGA6, ITGAM, ITGAX, ITGB2, ITGB3, ITGB4, ITGB8, ITIH4, ITM2C, ITPKA, ITPR1, ITPRIP,
JADE1, JAG1, JAG2, JAKMIP2, JCAD, JMY, KANK2, KANK3, KATNAL1, KAZALD1, KBTBD11, KBTBD7, KBTBD8, KCNA1, KCNA10, KCNC4, KCND3, KCNG1, KCNH2, KCNH7, KCNJ11, KCNJ12, KCNJ18, KCNK1, KCNK10,
KCNK3, KCNMB4, KCNN1, KCNQ2, KCNQ3, KCNT1, KDELR3, KDM1B, KDM5B, KDSR, KHDRBS3, KIAA0040, KIAA1210, KIF11, KIF17, KIF21B, KIF27, KIFAP3, KIFC3, KISS1, KITLG, KLF17, KLF2, KLF5, KLHL13,
KLHL14, KLHL21, KLHL24, KLHL29, KLHL30, KLRC2, KLRC4, KLRG1, KPNA7, KRABD3, KRABD5, KRT14, KRT16, KRT222, KRT33A, KRT4, KRT5, KRT6A, KRT6B, KRT6C, KRT75, KYNU, L1CAM, LAMA1, LAMA4,
LAMTOR3, LAPTM5, LARS2, LASP1, LAT2, LCAT, LCE1B, LCE1C, LCE1E, LCK, LCOR, LCTL, LDB2, LEFTY1, LEFTY2, LEPR, LETM2, LGALS3, LGR4, LGR5, LHFPL4, LHX1, LHX6, LHX9, LIMCH1,
LIN52, LIN7C, LITAF, LLGL2, LMBR1, LMCD1, LMNB1, LMO1, LMO3, LNPK, LPIN3, LPXN, LRATD1, LRIG1, LRIG3, LRRC15, LRRC23, LRRC32, LRRC4B, LRRC7, LRRC9, LRRK1, LRRN3, LTBP1, LUM,
LYPD1, LYPD6, MACROH2A2, MAFK, MAGEA1, MAGEA10, MAGEA11, MAGEA12, MAGEA2, MAGEA2B, MAGEA3, MAGEA4, MAGEA6, MAGEA8, MAGEA9, MAGEA9B, MAGEE1, MAML2, MAN2A2, MAOA, MAOB, MAP2K3, MAP2K6, MAP3K13, MAP3K14,
MAP4K2, MAPK8IP2, MAPK9, MAPRE2, MAPRE3, MARCKSL1, MARCO, MATN2, MBLAC1, MBNL1, MBNL2, MBNL3, MBOAT1, MCM10, MDGA2, ME3, MED21, MED28, MED29, MEF2C, MEIS1, MELK, MEOX1, MET, METRN,
METTL8, METTL9, MEX3A, MEX3D, MFAP5, MFSD2A, MGAT3, MGAT5, MGLL, MGP, MICAL2, MID1, MINAR1, MKNK2, MKX, MLLT11, MMAA, MMP12, MMP3, MMP7, MN1, MOCS1, MORN4, MPP1, MPP2,
MRAP2, MRPL18, MS4A15, MSC, MSI1, MSLN, MST1R, MT1X, MT2A, MTM1, MTMR7, MUS81, MXI1, MYCN, MYCT1, MYH15, MYL1, MYL2, MYO16, MYO5B, MYOCD, MYOF, MYOM1, MYOZ2, MYT1,
N4BP3, NACC2, NADSYN1, NAGA, NAGPA, NALF2, NAP1L3, NARS2, NCAPD3, NCF4, NCK2, NDEL1, NDFIP2, NDUFC1, NECTIN1, NECTIN3, NECTIN4, NEDD1, NEDD9, NEK10, NEK8, NELL1, NELL2, NEMP2, NES,
NETO1, NEXMIF, NF2, NFATC2, NFE2, NFIA, NFIB, NFKB2, NFKBIE, NGFR, NHEJ1, NHLRC2, NHLRC3, NIPAL1, NIPAL3, NIPAL4, NIPSNAP3A, NIPSNAP3B, NKIRAS1, NKX3-2, NLRP1, NLRP10, NLRP3, NMB, NMNAT2,
NMU, NOL4, NOTCH4, NPB, NPC1, NPDC1, NPFFR1, NPL, NPPB, NR1I2, NR4A1, NR4A2, NR4A3, NR6A1, NRCAM, NRG3, NRGN, NRP1, NRTN, NRXN2, NTF3, NTN4, NUDT16L1, NUP50, NXPH4,
NXT2, OAS3, OCLN, OCRL, OLAH, OLFM1, OPRK1, OSBPL11, OSBPL3, OSGIN2, OSMR, OTUB2, OTUD4, OTX1, OXTR, PACSIN2, PADI1, PADI3, PAFAH1B3, PALM2AKAP2, PALM3, PALMD, PAMR1, PAPPA, PAQR4,
PARD3B, PARD6G, PARM1, PARN, PARP3, PASK, PAX8, PCDH1, PCDH18, PCDH7, PCDHA10, PCDHB13, PCDHB2, PCDHB8, PCDHGA1, PCDHGA10, PCDHGA11, PCDHGA2, PCDHGA4, PCDHGA5, PCDHGA6, PCDHGA8, PCDHGA9, PCDHGB1, PCDHGB2,
PCDHGB5, PCDHGB6, PCDHGB7, PCID2, PCMTD2, PCNX2, PCYT1B, PDCL3, PDE1C, PDE4B, PDE5A, PDE6B, PDE7A, PDE7B, PDGFB, PDIA5, PDIK1L, PDK3, PDK4, PDLIM1, PEAR1, PECR, PELI1, PER3, PEX19,
PFKFB4, PGF, PHACTR3, PHGDH, PHLDA1, PHLDB2, PHLDB3, PI15, PIK3CB, PIK3IP1, PIMREG, PIP4K2A, PIP4K2B, PITPNC1, PITPNM3, PITRM1, PIWIL1, PIWIL4, PKDREJ, PKIB, PKNOX1, PLA2G4C, PLA2G7, PLAAT1, PLAC1,
PLAC8, PLAGL2, PLAU, PLB1, PLCB4, PLCH1, PLCH2, PLCL2, PLCXD1, PLCXD2, PLEKHA2, PLEKHA7, PLEKHA8, PLEKHA8P1, PLEKHB1, PLEKHB2, PLEKHG1, PLEKHH2, PLEKHM2, PLK3, PLP1, PLPP3, PLSCR4, PLXDC2, PLXNA2,
PLXNA4, PNKD, PNMA3, PODNL1, POGLUT2, POGLUT3, POLA1, POLE3, POLH, POM121, POM121B, POM121C, POMGNT1, POU2F2, PPARA, PPARG, PPARGC1A, PPFIA1, PPL, PPM1H, PPM1K, PPM1L, PPP1CB, PPP1R14B, PPP1R14C,
PPP1R15A, PPP1R3B, PPP1R3C, PPP2R2C, PPT2, PRB1, PRB2, PRB3, PRB4, PRDM1, PRH1, PRH2, PRICKLE1, PRIM1, PRIMA1, PRKAR1B, PRKCA, PRKCE, PRKG2, PRND, PRODH, PRR16, PRR5L, PRRG1, PRRT3,
PRSS16, PRSS33, PRSS35, PRUNE2, PSEN2, PSG1, PSG3, PSG4, PSG6, PSG7, PSG8, PSG9, PSIP1, PSMD5, PSRC1, PTBP2, PTER, PTGER2, PTGIR, PTGIS, PTGS1, PTN, PTP4A3, PTPN1, PTPN22,
PTPRB, PTPRJ, PTPRN2, PTPRR, PTPRU, PXMP2, PXN, PYGO1, PYGO2, RAB11FIP4, RAB12, RAB23, RAB27B, RAB33B, RAB5IF, RAB6A, RAB6B, RAB6C, RAB6D, RAB8B, RAB9B, RABGGTA, RAC2, RAD21, RAD50,
RAD51, RAD54B, RALGDS, RAP2A, RAPGEF2, RAPGEF3, RAPGEF5, RARRES2, RASA3, RASAL1, RASGEF1C, RASGRF1, RASGRF2, RASGRP4, RASL11B, RASSF3, RASSF4, RASSF6, RAVER2, RBBP4, RBFOX1, RBFOX3, RBM47, RBP4, RBPJ,
RCAN1, RCC1, RCOR2, RDH10, RDH13, RDM1, RELB, RELL2, RENBP, REV3L, RFTN1, RFX2, RFX7, RGL1, RGS14, RGS2, RGS20, RGS9, RHBDF2, RHBDL3, RHOJ, RHOU, RIC3, RILPL2, RIMBP2,
RIMKLA, RIMS2, RIN1, RINL, RIPK2, RIPOR2, RMI1, RMI2, RMND5A, RNASE2, RNASE3, RNF122, RNF144B, RNF150, RNF152, RNF167, RNF19B, RNF217, RNF43, ROBO4, ROGDI, ROR1, RORC, RP2, RPE65,
RPP25, RPS6KA3, RPS6KA6, RRAD, RRAGB, RRAGD, RRM2, RRM2B, RRP12, RSBN1, RSPH3, RSPO3, RSPRY1, RTKN, RTKN2, RTL5, RTN1, RTN4R, RUNDC1, RUNDC3A, RYR2, S100A4, S1PR1, S1PR3, S1PR4,
S1PR5, SAA1, SAA2, SACK1H, SALL1, SALL4, SAMD10, SAMD11, SAMD12, SAMHD1, SAV1, SCARF1, SCARF2, SCEL, SCG2, SCG3, SCN1B, SCN2A, SCN3B, SCN4B, SCN8A, SCNN1A, SCRG1, SCRN3, SDHAF2,
SDK1, SDR16C5, SEC14L5, SEC23B, SEC24A, SEC31A, SEC61A2, SELENBP1, SEMA3A, SEMA3C, SEMA3D, SEMA3E, SEMA3F, SEMA3G, SEMA4F, SEMA6B, SEMA7A, SERINC5, SERPINA3, SERPINB7, SERPINE2, SERPINF1, SERPINF2, SERTAD4, SESN1,
SESN2, SFMBT1, SFMBT2, SFRP1, SFT2D2, SFXN5, SGMS2, SGO1, SGPP1, SGSH, SGTB, SH2D5, SH3BP2, SH3PXD2A, SH3RF3, SHE, SHISA2, SHISA4, SHISA9, SHISAL1, SHMT1, SHOC1, SHPK, SHROOM2, SIAH3,
SKA1, SKP2, SLAMF7, SLC10A4, SLC12A4, SLC13A3, SLC14A1, SLC16A14, SLC16A8, SLC16A9, SLC19A2, SLC22A15, SLC22A17, SLC22A5, SLC25A37, SLC25A42, SLC25A43, SLC25A45, SLC25A48, SLC26A11, SLC26A2, SLC28A3, SLC29A3, SLC2A10, SLC2A2,
SLC2A6, SLC2A8, SLC30A2, SLC31A2, SLC33A1, SLC35A1, SLC35C1, SLC35F3, SLC35F5, SLC37A1, SLC38A3, SLC39A10, SLC39A9, SLC43A2, SLC44A5, SLC49A4, SLC67A2, SLC6A17, SLC6A2, SLC8A1, SLC8A3, SLC9A1, SLC9A6, SLCO1C1, SLFN12,
SLFN12L, SLIT2, SLITRK1, SLITRK6, SLN, SLX4, SMAD2, SMAD5, SMAD6, SMCR8, SMN1, SMN2, SMOC1, SNAI2, SNRPA1, SNX10, SOAT2, SOBP, SOCS2, SOCS7, SOSTDC1, SOX18, SOX2, SOX5, SOX6,
SOX8, SOX9, SP110, SP140, SP140L, SP4, SP6, SPC24, SPC25, SPIRE1, SPNS2, SPOCD1, SPOCK1, SPON1, SPSB4, SPTBN5, SQOR, SRGN, SRP14, SRRM3, SSTR2, SSTR5, ST6GALNAC1, STAMBPL1, STARD5,
STC1, STEAP1, STEAP1B, STIL, STING1, STK10, STK3, STK31, STK38, STK38L, STMN1, STMN2, STON2, STRA6, STRADB, STX1B, STX6, STXBP6, SULF1, SULF2, SULT1A1, SULT1A2, SULT1A3, SULT1A4, SUSD4,
SV2A, SVIP, SWAP70, SYBU, SYCP2L, SYN2, SYNE1, SYNE2, SYNGR1, SYP, SYPL2, SYT12, SYT2, SYT3, SYT4, SYT5, SYTL3, SYTL5, TAB1, TACO1, TAF12, TAF4B, TAFA2, TAFA5, TANC1,
TBC1D25, TBC1D9, TBX10, TBX2, TBX3, TBX5, TBXAS1, TCERG1L, TCF19, TCHP, TDRD6, TENT5A, TENT5C, TET1, TEX19, TFEB, TFEC, TFRC, TG, TGFA, TGFB2, TGFB3, TGFBI, TGM1, THBS1,
THBS4, THRB, THSD4, THSD7B, TIGAR, TIPE3, TLL1, TLN2, TLNRD1, TLX2, TM4SF19, TMBIM1, TMC5, TMC8, TMCC2, TMCO4, TMED7, TMED7-TICAM2, TMEM100, TMEM126A, TMEM132D, TMEM144, TMEM145, TMEM14A, TMEM151A,
TMEM151B, TMEM158, TMEM160, TMEM176A, TMEM176B, TMEM182, TMEM198, TMEM200C, TMEM218, TMEM229B, TMEM37, TMEM40, TMEM47, TMEM54, TMEM71, TMEM74, TMEM86A, TMPRSS2, TMPRSS3, TMTC2, TMTC3, TNC, TNFAIP3, TNFAIP6, TNFRSF10A,
TNFRSF10B, TNFRSF10C, TNFRSF10D, TNFRSF11B, TNFRSF14, TNFSF15, TNIK, TNNT2, TNS4, TOB1, TOR1B, TOX, TP53INP1, TP63, TP73, TPK1, TPM1, TPRG1, TPST1, TPST2, TRAF1, TRIB1, TRIB2, TRIL, TRIM24,
TRIM29, TRIM3, TRIM35, TRIM54, TRIM55, TRIM69, TRIML2, TRPM6, TRPM7, TRPS1, TSHZ1, TSHZ3, TSLIG1, TSLIG3C, TSPAN11, TSPAN13, TSPEAR, TSPOAP1, TSPYL1, TSPYL2, TSPYL5, TSPYL6, TSSK1A, TSSK1B, TTC21A,
TTC38, TTC8, TTPA, TTYH1, TUBA4A, TUBB2A, TUBB3, TULP3, TWSG1, TXK, TXLNB, TXNDC16, TXNIP, TXNRD3, TYMP, TYRP1, UAP1L1, UBA6, UBAP1, UBE2E2, UBE2G1, UBE2N, UBE2NL, UBE2QL1, UCN,
UFM1, UGDH, UGP2, ULBP1, ULBP2, ULBP3, UNC13A, UNC45A, UNC5C, UNC5CL, UNC5D, UNC80, UPP2, USP18, USP41P, USP51, UST, VAMP5, VANGL1, VCAN, VEGFC, VGF, VGLL2, VGLL3, VIPR1,
VLDLR, VMA21, VNN1, VPS45, VSIG10L, VSIG2, VWA5B2, VXN, WDR27, WDR35, WDR62, WDR76, WHR1, WNK3, WNT2B, WNT3, WNT5A, WNT5B, WWC1, WWTR1, XIRP1, XKR7, XPC, XYLT2, YWHAB,
ZBTB32, ZBTB7A, ZCCHC24, ZCWPW1, ZDHHC20, ZDHHC3, ZDHHC8, ZEB2, ZFAND2B, ZFP30, ZFP91, ZFP92, ZFYVE27, ZHX3, ZMAT3, ZMIZ2, ZMYND11, ZNF107, ZNF160, ZNF208, ZNF23, ZNF239, ZNF280C, ZNF347, ZNF354A,
ZNF365, ZNF385A, ZNF385B, ZNF467, ZNF503, ZNF512B, ZNF579, ZNF582, ZNF648, ZNF665, ZNF667, ZNF672, ZNF703, ZNF704, ZNF729, ZNF775, ZNF91, ZNF99

Gene set: PMC5550886-cddis2017345x3.xlsx-siRAD21 DEGs NOT Rescued By Myc-Unnamed 1 NR4A2
Study: PMC5550886
